Organism: Homo sapiens
Source: Harmonizome dataset COSMIC Cell Line Gene CNV Profiles
Set type: cell line
Association: gene-cell line associations by copy number variation of gene across cell lines
Measurement: copy number variation by microarray

High copy number (126):
CFAP90 CCT5 CMBL ANKRD33B ATPSCKMT FASTKD3 ROPN1L-AS1 ROPN1L DAP MARCHF6 MTRR C5orf22 MIR4458 DROSHA TARS1 BASP1-AS1 MIR4636 LOC729506 LOC340113 SNORD123 SUB1 LOC100506548 PRKAA1 TTC33 TAS2R1
RXFP3 CARD6 ZNF622 SEMA5A MARCHF11 RETREG1 SNORD72 NPR3 RPL37 BASP1 LOC401177 AMACR PTGER4 PLCXD3 C1QTNF3 SLC45A2 MYO10 MROH2B C7 ANKH CPLANE1 OTULINL GDNF EGFLAM-AS2 IL7R
NUP155 LOC100130744 RICTOR SPEF2 MIR3650 MIR4637 LIFR SLC1A3 DAB2 GDNF-AS1 C6 C9 FYB1 EGFLAM-AS4 DNAH5 EGFLAM WDR70 LOC153684 LOC100132356 LOC648987 RIMOC1 TRIO FBXO4 OXCT1 CCL28
ZBTB35 CAPSL HMGCS1 NIPBL ANXA2R GHR LOC100506639 OSMR LOC646719 SKP2 FBXL7 SELENOP CCDC152 UGT3A2 UGT3A1 MRPS30 TMEM267 LMBRD2 PAIP1 MIR580 RANBP3L C5orf34 HCN1 AGXT2 RAI14
DNAJC21 TTC23L PRLR FGF10 BRIX1 RAD1 NNT LOC340107 ADCY2 MIR4279 MTMR12 ZFR ADAMTS12 LOC285692 GOLPH3 PDZD2 CTNND2 LSP1P3 CDH6 PRDM9 CDH10 CDH9 PMCHL1 GUSBP1 CDH18
CDH12

Low copy number (23):
- SACM1L (SAC1 like phosphatidylinositide phosphatase)
- LIMD1-AS1 (LIMD1 antisense RNA 1)
- LIMD1 (LIM domain containing 1)
- GRID2 (glutamate ionotropic receptor delta type subunit 2)
- MIR3924 (microRNA 3924)
- FAM3A (FAM3 metabolism regulating signaling molecule A)
- G6PD (glucose-6-phosphate dehydrogenase)
- RHD (Rh blood group D antigen)
- IFT88 (intraflagellar transport 88)
- CRYL1 (crystallin lambda 1)
- MIR4509-1 (microRNA 4509-1)
- OR52N5 (olfactory receptor family 52 subfamily N member 5)
- EQTN (equatorin)
- MOB3B (MOB kinase activator 3B)
- REXO6P (RNA exonuclease 6, pseudogene)
- TEK (TEK receptor tyrosine kinase)
- IFT74 (intraflagellar transport 74)
- LOC100506422
- TUSC1 (tumor suppressor candidate 1)
- IZUMO3 (IZUMO family member 3)
- ELAVL2 (ELAV like RNA binding protein 2)
- OR52N1 (olfactory receptor family 52 subfamily N member 1)
- BTNL3 (butyrophilin like 3)

Gene set: LCLC-103H
disease: carcinoma, large cell (Cell Line Ontology, CLO_0007282)
